Organism: Homo sapiens
Source: Probes & Drugs

Targets (7):
- MAPK9 (mitogen-activated protein kinase 9): biochemical pActivity 5.3
- MAP3K12 (mitogen-activated protein kinase kinase kinase 12): inhibitor; biochemical pActivity 7.38; cellular pActivity 6.27
- MAPK8 (mitogen-activated protein kinase 8): inhibitor; biochemical pActivity 6.0
- CSF1R (colony stimulating factor 1 receptor): biochemical pActivity 4.24
- MAP2K7 (mitogen-activated protein kinase kinase 7): inhibitor; biochemical pActivity 5.3
- MAP2K4 (mitogen-activated protein kinase kinase 4): inhibitor; biochemical pActivity 5.3
- MAPK10 (mitogen-activated protein kinase 10): inhibitor; biochemical pActivity 5.68

Compound: compound 11 [PMID: 26431428]
